Organism: Homo sapiens
Source: Enrichr library Rare Diseases AutoRIF Gene Lists
Set type: genes associated with a disease
Resource: https://amp.pharm.mssm.edu/geneshot/

Genes (9):
SRI, SCNN1A, PIP, CFTR, OCRL, CLCN5, SCNN1B, CTNS, CLC

Gene list: Dent disease 1
